Organism: Xenopus laevis
Source: Gene Ontology annotations
Aspect: molecular function
Evidence codes: IEA electronic annotation

Genes annotated directly: enables, IEA (16):
galnt1.S, galnt10.L, galnt11.L, galnt11.S, galnt13.L, galnt13.S, galnt14.L, galnt14.S, galnt16.L, galnt2.S, galnt3.L, galnt3.S, galnt5.L, galnt5.S, galnt6.3.L, galnt6.S

GO term: polypeptide N-acetylgalactosaminyltransferase activity
Catalysis of the reaction: UDP-N-acetyl-D-galactosamine + polypeptide = UDP + N-acetyl-D-galactosaminyl-polypeptide. This reaction is the modification of serine or threonine residues in polypeptide chains by the transfer of a N-acetylgalactose from UDP-N-acetylgalactose to the hydroxyl group of the amino acid; it is the first step in O-glycan biosynthesis.
Identifier: GO:0004653
Parent terms: is a acetylgalactosaminyltransferase activity; is a catalytic activity, acting on a protein
